# increased heart left ventricle posterior wall thickness

Organism: Mus musculus
Source: Mouse Genome Informatics, Mammalian Phenotype annotations of single-gene genotypes

increase in the depth of the cardiac wall on the posterior side of the heart left ventricle

Genes whose perturbation gives this phenotype (5):
- Idua (iduronidase, alpha-L): Idua<tm1Efn>/Idua<tm1Efn> PMID:15979918
- Mmp9 (matrix metallopeptidase 9): Mmp9<tm1Tvu>/Mmp9<tm1Tvu> PMID:18332263
- Cmtm3 (CKLF-like MARVEL transmembrane domain containing 3): Cmtm3<em1Wlh>/Cmtm3<em1Wlh> PMID:37229825
- Atp2a2 (ATPase, Ca++ transporting, cardiac muscle, slow twitch 2): Atp2a2<tm1Ges>/Atp2a2<+> PMID:14630633; Atp2a2<tm1Fwuy>/Atp2a2<tm1Fwuy> PMID:11679415
- Fkbp1b (FK506 binding protein 1b): Fkbp1b<tm1Syf>/Fkbp1b<tm1Syf> PMID:11907581

Identifier: MP:0021161
Synonyms: thick left ventricular posterior wall
Parent terms: is a increased heart left ventricle wall thickness
